Organism: Homo sapiens
Source: Harmonizome dataset PFOCR Pathway Figure Associations 2024
Set type: pathway
Association: protein-pathway associations extracted from figures in published literature
Measurement: association by literature curation

Genes (9):
- GRB2 (growth factor receptor bound protein 2)
- RHO (rhodopsin)
- CDC42 (cell division cycle 42)
- RAC1 (Rac family small GTPase 1)
- GDNF (glial cell derived neurotrophic factor)
- RET (ret proto-oncogene)
- SHE (Src homology 2 domain containing E)
- GFRA1 (GDNF family receptor alpha 1)
- PTEN (phosphatase and tensin homolog)

Set: PMC2827616__F8
Signaling pathways controlling ENS precursor migration and lamellipodia formation (Pathway Figure Optical Character Recognition, )
Study: PMC2827616
Link: https://pfocr.wikipathways.org/figures/PMC2827616__F8.html
